Organism: Saccharomyces cerevisiae S288C
Source: Alliance of Genome Resources disease annotations
Evidence codes: IMP mutant phenotype; ISS sequence or structural similarity

Associated genes (2):
- DYN1 (dynein heavy chain): implicated, ISS based on DYNC1H1 (Hsa) PMID:31364990
- TUB1 (alpha-tubulin TUB1): implicated, IMP PMID:31574570; ISS based on TUBA1A (Hsa) PMID:31574570

Further genes annotated to more specific terms (1):
FIG4

Disease: polymicrogyria
A brain disease that is characterized by malformation of the developing brain characterized by abnormal cortical lamination and an unusual folding pattern of the cerebral cortex such that all or part of the brain surface is taken up by an excessive number of small folds (gyri).
Identifier: DOID:0080918
Synonyms: Cerebral Micropolygyria; Cerebral Micropolygyrias; Cerebral Polymicrogyria; Cerebral Polymicrogyrias; Micropolygyria; Micropolygyrias
Parent terms: is a Malformations of Cortical Development, Group III
Child terms with annotated genes: bilateral parasagittal parieto-occipital polymicrogyria (1)
